Gene set: PMC8492784-41419 2021 4209 MOESM3 ESM.xlsx-Diff Data VIvs V UP-Annotation
Species: Homo sapiens
Database: Enrichr library Rummagene signatures
Study: PMC8492784
Set type: gene sets mined from supplementary tables of open-access papers
Resource: https://rummagene.com/

Labelled up (878):
A1CF, A4GALT, ABCA4, ABCA6, ABCB10, ABCD1, ABHD5, ABI2, ABI3, ACACB, ACE2, ACHE, ACSL6, ACSM1, ACSS1, ADAMTS2, ADD2, ADM, AGBL1, AGPAT4, AHSP, AK1, AK5, ALAD, ALAS2,
ALDH3B2, ALOX12, ALOX15B, ALOX5, ALPG, ALPI, ALPP, AMH, ANAPC1, ANGPT2, ANGPTL6, ANK1, ANKRD12, ANKRD33, ANKS1B, ANO1, ANO7, AP1M1, AP1M2, APLN, APOA1, APOB, AQP1, AQP3, ARG1,
ARHGAP23, ARHGAP28, ARHGAP45, ARL6IP6, ARMCX5, ARMCX6, ARPIN, ARRB2, ARSJ, ART4, ARVCF, ASCL2, ASIC4, ASMT, ASPG, ATF7, ATG14, ATG4A, ATL1, ATP1B2, ATP2B3, ATP6V1E2, ATPAF2, AXIN1, B4GALNT3,
BAAT, BAZ1A, BCAR3, BEND2, BICD1, BLVRB, BMP5, BPGM, BRF1, BRICD5, BTBD18, BTBD9, BTG2, BUB1B-PAK6, C1QL3, C1QL4, CA1, CABLES2, CACNA1A, CACNA1C, CACNA1H, CACNG2, CALCR, CAPN10, CAPNS2,
CARHSP1, CARMIL1, CASP4, CASP5, CAT, CBX1, CBX2, CCDC183, CCDC184, CCDC88B, CCL11, CCL13, CCL17, CCL8, CCNDBP1, CCR7, CD244, CD300LB, CD36, CDC45, CDK5R2, CDKN1C, CEACAM21, CEBPA, CEBPE,
CEL, CELA3A, CELA3B, CELF4, CEND1, CES4A, CFAP57, CFAP70, CHAC2, CHST9, CIDEC, CITED2, CLCN1, CLCN5, CLDN15, CLDN5, CLEC7A, CLTRN, CMKLR1, CMTM5, CNMD, CNP, CNPY1, COL14A1, COL18A1,
COL9A1, CPE, CPNE5, CPOX, CPQ, CPVL, CR1, CR1L, CREB3L3, CREG2, CRKL, CRTAC1, CRYM, CSF1R, CSNK1D, CTSB, CTSE, CTSW, CXCL12, CXCR3, CYB5A, CYP26C1, CYP2A13, CYP2A6, CYP2A7,
CYP3A5, CYTH2, DAND5, DAPP1, DCAF12L1, DCAF12L2, DDX3X, DENND2C, DERA, DHFR, DHFR2, DHRS13, DLX2, DMTN, DNAJB2, DNAJC28, DNHD1, DNM1, DOC2A, DOK7, DPM2, DPP9, DRC11, DTNA, DUSP1,
DUSP21, DYNC2H1, E2F2, E2F8, EAF2, ECE2, EDAR, EDNRB, EFCAB12, EFCAB3, EFHD1, EGLN1, EHBP1L1, EIF2A, ELAPOR1, ELN, ELOVL1, EMILIN2, EMP2, ENPEP, ENTPD4, EPB41L4A, EPB42, EPHA5, EPHB2,
EPHX3, EPM2A, EPOR, ERI2, ERICH4, ERMAP, ESPN, ETNK2, F7, FAIM2, FAM162B, FANCD2, FANCD2OS, FAXDC2, FBN1, FBP1, FBXW10, FBXW10B, FCN1, FCN2, FECH, FEZ1, FGF18, FGFBP3, FGL2,
FHDC1, FKBPL, FOXC1, FRG2, FRG2B, FRG2C, FRMD4A, FSTL4, FURIN, GAB1, GABRA6, GADD45G, GAL3ST3, GALNT14, GALNT6, GAPDHS, GAPT, GAS2L1, GATA5, GC, GCG, GFI1B, GGACT, GGN, GIPC2,
GJA8, GJB4, GLIPR2, GLRA1, GLRX, GLS, GNG13, GP2, GPA33, GPCPD1, GPM6B, GPNMB, GPR139, GPR33, GPR52, GPT, GRHL3, GRIN1, GRM8, GSAP, GSG1L, GUCY1A1, GUK1, GULP1, GYPA,
GYPB, GYPE, H1-1, H1-3, H1-4, H1-5, H2AC12, H2AC20, H2AC21, H2AC4, H2AC8, H2AX, H2BC11, H2BC18, H2BC26, H2BC5, H3C13, H3C14, H3C15, H4C1, H4C11, H4C12, H4C13, H4C14, H4C15,
H4C16, H4C2, H4C3, H4C4, H4C5, H4C6, H4C8, H4C9, HAPLN3, HBA1, HBA2, HBB, HBD, HBQ1, HBZ, HCN2, HDHD3, HEG1, HEMGN, HES2, HIPK3, HMBS, HMX1, HOPX, HSD17B13,
HSD17B14, HSF1, HSPB7, ICAM4, ID2, ID3, IFI27, IFI27L1, IFI27L2, IGFALS, IGFN1, IGSF1, IKZF2, IL12RB1, IL36R, IL4R, IL5, IMPA2, INHA, INPP4A, INSRR, IQCE, IQCF1, IQGAP2, IRF1,
ITPKB, IZUMO3, JAK3, JUNB, KAT2B, KATNAL1, KCNA2, KCNC3, KCND1, KCNMA1, KCNN4, KCNQ2, KCNQ5, KCNS2, KDM2B, KEL, KIAA1549L, KIF26B, KIF7, KIRREL3, KLF10, KLF13, KLF8, KLHDC7A, KLHL26,
KNG1, KRI1, KRT14, KRT74, KRTAP3-1, L1TD1, LAGE3, LAMA4, LATS2, LBH, LCE1B, LCE1C, LCE1E, LCN6, LDB3, LFNG, LGALS3, LGMN, LGR4, LHX3, LIG3, LLGL1, LMF1, LMOD2, LPAR4,
LPIN3, LRRC15, LRRC71, LRRC75A, LRTOMT, LTBR, LY6G6C, LY6G6D, LY6G6F, MAFA, MAGEB6, MAGEB6B, MAGOHB, MAK, MALL, MAMDC4, MAN1A2, MAP3K1, MAP3K13, MAP3K15, MAP3K9, MAP4, MASP1, MAT2A, MATN4,
MCF2, MELTF, MEOX1, METTL1, MGST3, MID2, MIMS2, MMP25, MNDA, MOB1B, MOB3B, MPIG6B, MPPE1, MRC1, MRC2, MROH7, MS4A5, MS4A8, MSI1, MSMB, MSRB3, MST1, MST1L, MT4, MTURN,
MTUS1, MUC2, MUC4, MXD4, MYBPC2, MYG1, MYL4, MYL7, MYO7A, MYOCD, MYRFL, MYT1, MZB1, NAALADL1, NAGK, NAP1L5, NAPEPLD, NARF, NATD1, NCCRP1, NCOA1, NDUFA11, NIM1K, NINL, NKIRAS2,
NLGN3, NLGN4X, NLGN4Y, NOG, NOS1AP, NOVA2, NOXA1, NPB, NPDC1, NPHS2, NPPA, NPPB, NPRL3, NPY1R, NPY2R, NR0B2, NR4A3, NRG3, NRIP3, NRL, NTN3, NUP62, NUSAP1, NYAP2, OAS3,
OAT, OBSL1, ODAD4, ODAM, OMG, OPTC, OPTN, OR10AG1, OR1M1, OR1N2, OR2AP1, OR2D3, OR2L13, OR4A15, OR4C6, OR4N5, OR51Q1, OR52A5, OR56A3, OR5AP2, OR5AR1, OR5H1, OR5H15, OR5H2, OR5H8,
OR6B2, OR6B3, OR6C6, OR8U3, OSBP2, OSM, OTOL1, P2RY14, PABIR3, PACSIN1, PADI2, PADI6, PAK6, PANX2, PAQR9, PARD3, PARM1, PARVA, PBLD, PCDHB7, PCNA, PCSK2, PDE4B, PDLIM3, PDZD7,
PECR, PFKFB1, PGC, PHOSPHO1, PIGQ, PIGZ, PIK3AP1, PITX1, PIWIL1, PKDCC, PKLR, PLA2G4E, PLA2G4F, PLAT, PLEKHA7, PLEKHG6, PLPP4, PLXNA1, PMEL, PNLIP, PNPLA2, POU2F3, POU4F3, PPARG, PPIL1,
PPM1L, PPOX, PPP1R14C, PPP1R15A, PPP2R2C, PRDM11, PRDM6, PRDX2, PRICKLE1, PRL, PRR18, PRR19, PRXL2A, PTCHD4, PTPRF, PYHIN1, RAB3IL1, RAB3IP, RAMP3, RANBP3L, RAPGEF5, RASA4, RASA4B, RASGEF1A, RASGEF1B,
RASGEF1C, RASL10A, RASSF5, RAVER1, RBAK, RBBP8NL, RBM38, REG3G, RELL1, RELN, REV1, RFESD, RGCC, RGS2, RGS5, RGS9, RHAG, RHBDF1, RHCE, RHD, RIIAD1, RIMS2, RIMS3, RNASE2, RNASE3,
RND3, RNF213, RORA, RPA3, RPL3L, RRM2, RRP15, RSRP1, RTP3, RUBCNL, RUNDC3A, RXRA, SACK1F, SAMD3, SCAF1, SCARF1, SCGB1C1, SCGB1C2, SCIN, SCPEP1, SCX, SELENBP1, SELENOP, SELENOS, SEMA3F,
SEMA7A, SERPINA1, SERPINA2, SERPINI1, SFRP5, SH2D5, SH3BGRL, SH3BGRL2, SHANK3, SHISA4, SHROOM2, SLC10A1, SLC10A2, SLC12A3, SLC12A7, SLC13A4, SLC15A5, SLC22A12, SLC22A2, SLC22A23, SLC22A3, SLC22A4, SLC22A6, SLC25A18, SLC25A37,
SLC27A3, SLC27A5, SLC2A1, SLC30A1, SLC30A10, SLC30A3, SLC36A1, SLC39A8, SLC4A1, SLC52A1, SLC52A2, SLC6A13, SLC6A17, SLC6A7, SLC7A2, SLCO4C1, SLFN12, SLFN12L, SLITRK4, SLN, SMIM1, SMIM18, SMIM45, SMIM5, SMU1,
SMURF1, SNAI3, SNAP29, SNCA, SNX22, SOAT1, SOCS3, SOD3, SOX14, SOX8, SPECC1, SPINDOC, SPINK5, SPINT2, SPIRE2, SPNS3, SPSB4, SPTA1, SPTB, SPTBN4, SQOR, SSTR2, ST3GAL2, STAC3, STARD13,
STAT4, STMN3, STRA6, SUPT16H, SVBP, SVIL, SYCP1, SYNC, SYNE2, SYNE3, SYTL3, TAL2, TANGO2, TAS2R1, TBC1D1, TBR1, TBX20, TBX21, TCF4, TCF7L2, TCL1A, TENM2, TENT5C, TESC, TEX26,
TEX35, TF, TFF1, TGFB1I1, TGM1, THBS4, THUMPD2, TIGIT, TIMM8A, TIMP3, TKFC, TLCD1, TLCD4, TM2D1, TMC6, TMCC3, TMEM140, TMEM14B, TMEM14C, TMEM14DP, TMEM14EP, TMEM185A, TMEM233, TMEM245, TMEM35A,
TMEM72, TMEM87B, TMEM9B, TMLHE, TMPO, TMPRSS4, TMPRSS5, TNFSF14, TNNI1, TNNT3, TNP1, TNS1, TOMT, TOX3, TP53, TP63, TP73, TPM3, TREM1, TRIM58, TRIOBP, TRMT9B, TRPM1, TSC22D1, TSHR,
TSPAN14, TSPAN17, TSPAN18, TSPAN32, TSPAN33, TSPAN5, TTPAL, TUBA1A, TUBA4A, TUBB1, TWIST1, UBE2C, UBE2L6, UBL4A, UBP1, UBR2, UNC5B, UROS, UXS1, VHL, VMP1, VSIG1, WDR86, WFDC1, WIF1,
WLS, WNT8B, WWC2, XDH, XK, YPEL3, ZBTB7A, ZC3H4, ZCCHC4, ZCWPW2, ZFP36L2, ZFP62, ZFPM1, ZFYVE28, ZNF185, ZNF24, ZNF296, ZNF385B, ZNF629, ZNF667, ZNF696, ZNF740, ZNF780A, ZNF780B, ZNF880,
ZNRF3, ZSWIM8, ZYX
